cytosol
Homo sapiens, Harmonizome dataset COMPARTMENTS Curated Protein Localization Evidence Scores

The part of the cytoplasm that does not contain organelles but which does contain other particulate matter, such as protein complexes. (Gene Ontology, GO_0005829)

Set type: cellular component
Association: protein-cellular component associations by integrating evidence from manual literature curation
Measurement: association by literature curation

Genes (2599):
SPG21, SGSM3, RPL12, MAP1S, RPL18A, G3BP1, DIAPH2, VPS28, IL26, XRCC4, ADCY10, LHPP, SERPINB9, SERPINB8, CPLX2, CITED1, RIPK3, MMS19, RASA4, EZR, CRYZL1, PDXK, PDXP, INMT, SNRPD3,
SNRPD2, SNRPD1, AIF1, CALR, CHPF, CYTH3, THRA, PPP6C, BCL2L14, BCL2L11, BLOC1S6, BLOC1S1, UBA52, FANCC, HSPD1, CIAO3, PRTN3, CTSH, NT5C1A, RPL7A, STRAP, UBL4A, PPIA, FGF1, PDE7A,
RPS4Y1, C1QBP, PMAIP1, HERC1, FAHD1, ILDR1, RELA, MAD2L1, SFRP1, MAD2L1P1, RTRAF, SIAH2, SHARPIN, RPL37A, ALKBH8, FOS, IL1A, SOD1, MAPK3, MAPK1, RASGRP2, RASGRP1, HCK, DDHD2, RAB5A,
OGT, RIC8B, RPS26, RPS27, RPS24, RPS25, RPS23, RPS20, RPS21, RPS28, RPS29, MIEN1, UBE2G2, CIAO2B, SNX33, PRMT2, TNFRSF25, PFKM, PFKL, ABL1, BAIAP2L1, EEA1, PINK1, RPL8, RPL9,
RPL6, RPL4, RPL5, RPL3, PAXBP1, RPL7, APAF1, WDR44, PCP4, GET4, GCH1, TBC1D17, HSPA14, PDE2A, MEN1, PKHD1L1, FHL1, S100A13, S100A12, S100A16, KLHL2, KLHL3, ULK1, ZNRF1, HDAC1,
IKBKG, ZBP1, RAP1GAP, PREX1, MGRN1, CLIC4, CLC, PCTP, PLSCR1, SH3BGR, RAP1B, RABGAP1, BAIAP2, DUSP23, CABP5, CAVIN2, TTBK2, DFFA, DFFB, JMJD7, MEMO1, PLA2G4C, PLA2G4B, PLA2G4A, MTOR,
CIDEC, PBXIP1, PDCD4, ARFGEF1, ARFGEF2, PDCD10, PRSS55, DMTN, WDR77, CDO1, NDOR1, BAG3, BAG6, BAG4, USO1, RPS18P12, WDFY1, ALOX15B, SLC7A5, BLVRB, GLRX, SHMT1, NBR1, GEMIN7, LCP1,
PKM, NAPRT, CIAO1, FES, ANKRD2, FHIT, MTRR, CFAP298, THEM4, FOXO3, FOXO4, SMG6, GEMIN8, GEMIN6, GEMIN4, GEMIN5, MKKS, RNF146, INPP5B, INPP5K, CBR3, ANXA9, POU5F1, FAF1, RPL35A,
VPS35, KCTD5, TSC1, AHSP, IL37, CAMK2N2, ERAP1, RBX1, DTNBP1, UCHL5, LANCL2, UROS, ZFP36, SNX17, SNX15, PPIP5K1, PRDX6, PRDX5, SEC16A, ATOX1, PLCE1, TSC2, NCS1, TRAF5, SET,
PFKFB1, PSRC1, TP53, TOP2B, RPL37, RPL31, DGKQ, TXNDC17, BLOC1S5, BLOC1S3, BLOC1S2, RBM38, TP53INP1, TP53INP2, CARD19, UPP2, STEAP2, UBASH3A, CGAS, MAP2K2, MAP2K1, PSMF1, AFTPH, SPHK2, SPHK1,
DPYSL2, RSPH1, LARP4B, DENND4C, RAC2, VCP, EVI5, RASSF9, PMVK, NFU1, RRP1B, HSP90B1, ZFYVE28, ERC1, PTK2, DDX20, RAB3IP, HBB, EPM2A, S100A9, S100A8, S100A7, S100A6, RPS3A, KYNU,
NRDC, PFDN2, PFDN4, PFDN6, MX1, FERMT1, VPS26A, SH3RF1, YKT6, FSCN1, HPGD, RPL3L, RPL38, RPL39, RPL36, RPL34, RPL35, RPL32, RPL30, CTNNAL1, RPL23A, NCKAP1L, BAAT, FGFR1, BIRC5,
EIF5, FMN2, SDCBP, CYLD, GIMAP4, GIMAP6, JMJD7-PLA2G4B, FBXO7, SIRT2, SIRT5, SNAP25, CCT8, CCT2, LDLRAP1, CTNNB1, SNX3, RPL27A, PGAM1, AKR1C1, DOCK4, CHAC1, PALD1, RAF1, RPL13A, DPYD,
EPHX2, RPLP2, RPLP1, RPLP0, HIF1A, PEX19, AIFM2, HBA1, RAP2B, ALS2, OSBPL5, PSMC5, CCL3, NME1, SQSTM1, SART1, APLF, NHERF4, PDZD11, CABLES1, TREX1, AREL1, NIBAN2, NCF1C, CASP6,
CASP7, CASP3, CASP8, CASP9, AKT1, NCF1, NCF4, ELMO2, RAB14, CPNE3, SCOC, BTK, PRMT7, PRMT5, BLOC1S4, CABP4, PRICKLE1, SPINK5, MOCS3, MOCS2, PLCG1, IKBKB, DIXDC1, EXO5, ALOX15,
ALOX12, INPPL1, IDH1, RPS15A, CCDC88A, HTT, SACK1G, BNIPL, RPL41, SMN2, SMN1, MAP3K7CL, SLC6A4, PARP9, ALDH7A1, YES1, GCLM, MYO7A, WIPI2, PDE6D, MVD, MVK, NFE2L2, SOX2, NCALD,
CDA, DNM1L, AIP, HMGCLL1, HLCS, GGCT, NDRG1, NDRG2, CLNS1A, SRC, ELAC1, TPRKB, CRYZ, AKAP7, DNAJC2, BAX, BAD, HAAO, USH1C, HBA2, VPS41, RPL36A, VPS4B, DNMT3L, SNRPN,
SNRPB, SNRPF, SNRPG, SNRPE, LIPE, ARFGAP3, UBAP1, PEX1, PEX5, PEX7, PEX6, POMP, RPS13, RPS12, RPS11, RPS10, RPS17, RPS16, RPS15, RPS14, RPS19, RPS18, GAPVD1, MAP1LC3A, STAC,
SNX27, ACMSD, PRKN, VIM, AKR1D1, PDE9A, DAO, PIK3CA, PIK3CD, PIK3CG, NUBP1, GRB7, CIDEB, GLS, MTMR2, STXBP1, STXBP3, STXBP2, CDK4, RERG, PRKCI, PRKCA, PRKCE, PRKCD, RPL14,
RPL15, RPL17, RPL10, RPL11, RPL13, RPL18, RPL19, RB1CC1, BCL10, PPP2R1A, SNCA, RANBP9, CAPRIN1, RPL39L, FAS, FAU, PCBP3, RNF25, TOM1, RASAL1, GSN, GOLPH3, HSF2BP, IDE, GLI3,
GLI1, C2CD2, KRTAP6-1, PPM1F, PPP2CA, ARFIP1, AP5M1, SRXN1, GSTT1, ATP6V1G3, LAMTOR5, GPSM1, CBS, ANKRA2, ALOX5, CCND2, RPS27A, NCDN, HIKESHI, HSP90AA1, PDCD6IP, CEP89, RPS4X, SNAPIN, RPS7,
RPS6, RPS5, RPS3, RPS2, RPS9, RPS8, RPSA, MCM3AP, RPL29, RPL28, RPL24, RPL27, RPL26, RPL21, RPL23, RPL22, ATG3, TRIM37, ANO7, CHUK, RGP1, DUSP7, DUSP3, RIC1, HTRA1,
MYH9, NADK, HPS6, RPL10A, RPL10L, USP8, USP7, MYO5A, SULT1B1, PRKAR2A, PRKAR2B, PHACTR1, CALM2, CALM3, CALM1, PTPN11, CAMKK1, CHMP3, CHMP7, CHMP5, LNPEP, PSMB9, PSMB8, PSMB7, PSMB6,
PSMB5, PSMB4, PSMB3, PSMB2, PSMB1, SH3KBP1, RALBP1, PHAX, ITCH, CHMP4A, CHMP4B, CHMP4C, PPP3CA, PPP3CB, PPP3CC, SYT6, PDE11A, ENO1, ENO3, OBSCN, MCL1, SORBS3, ODC1, PLA2G6, FKBP1A,
CCP110, ALOX12B, EPB41L1, PPCDC, ACSS2, KIDINS220, PCNT, PPT1, INPP4A, TGS1, NDEL1, CDC37, PGLS, CCNA1, DYNC1I1, DYNC1I2, SKA1, SKA2, ADSS2, ADSL, HPGDS, ZW10, ARHGAP44, ARHGAP40, NUP107,
TNNT1, ABI2, ABI1, CLINT1, XRCC5, XRCC6, OPTN, BHMT, FTL, MCCC1, ACACA, ACACB, PLA2G2F, CYFIP2, BPNT1, MTM1, SERPINB6, KLHDC3, WWOX, RIPK1, RIPK2, RASA1, ACTN2, ACTN1, BEX3,
AMER1, GSTZ1, RAB6A, GDI2, GDI1, SPDL1, SPTA1, SERF2, NAT2, NAT1, KYAT1, NOTCH4, AZIN1, NOTCH1, NOTCH3, RAPGEF1, PC, USP9X, TUBA1A, CHMP6, ALDH3A1, EDC3, EDC4, ANAPC1, ANAPC2,
ANAPC5, ANAPC4, ANAPC7, PSMD14, PSMD11, PSMD10, PSMD13, PSMD12, EEF1A1, GCHFR, CEP43, PPA1, SIPA1, PPAT, CYTH1, PAH, DCK, DCC, DCX, DCT, ARCN1, HSPA4L, EIF4EBP1, TCAP, RILPL1,
RGS3, CD28, MRPS7, IFI35, LSM4, LSM5, LSM6, HMBS, AKR7A3, GAMT, SOS2, SOS1, CAB39, BCL2L10, ISYNA1, SDCCAG8, CISH, AP1S1, ERF, IDI1, IDI2, B9D2, TYMS, TYMP, WWP1,
TPI1, AMMECR1, TAGAP, GLUL, NT5C1B, LYN, IP6K3, IP6K1, NFKBIB, NFKBIE, VAV1, VAV3, VAV2, FERMT2, USP18, INPP1, CRKL, FXR2, NDE1, NUDC, NRP1, GSTA4, GSTA1, GSTA2, GSTA3,
CNBP, YWHAQ, YWHAH, YWHAB, YWHAG, YWHAE, ROCK1, ROCK2, DOCK8, DOCK9, DOCK1, DCPS, DCP2, RRM2, RRM1, TH, MLXIPL, SULT1E1, BBOX1, DCTN2, DCTN3, DCTN1, DCTN6, DCTN4, DCTN5,
KNTC1, MOB1A, MOB1B, MAT1A, RAN, FGR, HERC5, MKNK1, MAP2, DAAM1, MAPT, HK2, HK3, HK1, MAPKAPK3, MAPKAPK2, AARS1, FGFR1OP2, NADSYN1, CDCA5, CDCA8, UGDH, PATL1, ENO2, DYNLL1,
DYNLL2, CARHSP1, RICTOR, WAPL, PCM1, LRRK2, NFKB1, NFKB2, SIAH1, PHLPP1, DIS3, CHKA, CHKB, MRI1, DST, CAPZA2, CAPZA1, DOCK2, FADD, NFATC1, NFATC2, AP2B1, UPF1, UPF2, IL1B,
COMT, IL18, LTA4H, AKR1B1, MAGOH, RANGAP1, BCO1, MAPK8, MAPK9, STAT5B, STAT5A, TAT, ALMS1, NEDD8, NEDD1, LMOD1, BUB1, BUB3, ADSS1, PNPO, APBB1IP, WWC2, INPP4B, NOSIP, ODF2,
KIF3B, KIF3C, KIF3A, VHL, WDR1, TRIM56, ATP6V1E1, ATP6V1E2, HSD17B1, PARD3, CEP192, CNOT4, SARM1, PFKP, PGK1, DOCK11, CHURC1, CKAP5, ITSN1, MEFV, ARG1, ABL2, FASN, HNRNPC, HNRNPD,
SRP54, PTRH2, GART, GARS1, FXN, AHCTF1, CHM, RPS6KB1, TRADD, SULT2A1, POLR3F, POLR3G, POLR3D, POLR3E, POLR3B, POLR3C, POLR3A, POLR3K, POLR3H, FBP2, HMGCS1, HPD, OAZ2, OAZ3, OAZ1,
FBP1, DVL2, EEF1G, EEF1D, CAMK2D, CAMK2G, CAMK2A, CAMK2B, ENOX2, JAK2, JAK3, JAK1, PRKDC, ACO1, PRKD1, VPS25, VPS29, RARS1, NMT2, PHGDH, PTGES3, AMOTL1, AMOTL2, EPRS1, NUP214,
HARS1, RHOT1, RHOT2, QDPR, HSPA1B, HSPA1A, HSPA1L, PTGIR, AHR, DYNC2LI1, CNOT12, NTAQ1, CEP250, MAT2A, MAT2B, KNL1, GUCY1B1, ACTC1, DSN1, RACK1, FTH1, THTPA, DARS1, GSTT2B, UBQLN4,
STK11, GRB10, GRB14, HSD17B14, FLNA, PLCG2, MT2A, PSMD8, PSMD5, PSMD4, PSMD7, PSMD6, PSMD1, PSMD3, PSMD2, PLBD1, TUBB, HDAC6, HDAC8, CDT1, MAP3K12, PHKB, CTNNA1, CTNNA2, ATIC,
NLRC4, NLRC5, MALT1, NMT1, UBE2L6, HIF3A, PMM2, PMM1, RNF115, DHX9, NUP98, NSL1, SMAD9, SMAD5, SMAD6, SMAD7, SMAD1, SMAD2, SMAD3, PNP, APP, APC, HBE1, TXNIP, AP2A1,
AP2A2, CH25H, DMD, SEH1L, GAB2, GAB1, OCRL, CSNK1G2, SRRM1, ARHGAP23, ARHGAP22, ARHGAP20, ARHGAP26, ARHGAP25, ARHGAP24, ARHGAP29, ARHGAP28, GALK1, DYNC1LI2, AKR1B10, PRKACG, PRKACA, PRKACB, NUP160, CUX1,
CUX2, CSNK1A1, RAP1A, RND1, CTNNBIP1, LMNA, GGPS1, STAT6, KRT5, SPTBN5, SPTBN4, SPTBN2, SPTBN1, CHMP2B, CHMP2A, PEDS1-UBE2V1, GRK2, NUP85, PYCARD, EIF5A2, UBE2D2, UBE2D3, UBE2D1, APOD, APOB,
NUFIP1, NEK6, NEK2, NEK9, BMX, DHPS, AS3MT, AURKA, AURKB, CHN2, CHN1, SKAP2, APPL1, PHOSPHO1, NFS1, FBXL3, DES, TBK1, KRT14, PKLR, NGFR, ARIH1, PLA2G4F, PLA2G4E, PLA2G4D,
DIABLO, SMYD2, ARHGAP45, SFI1, KPNA7, KPNA5, KPNA4, KPNA3, KPNA2, KPNA1, SULT2B1, DOHH, HSPB2, HSPB1, PEDS1, ALAD, PSMA3, KARS1, RPIA, SCLY, ACLY, FOXO1, IFIH1, KIF4B, KIF4A,
EIF4E3, EIF4E2, ACTR1B, ACTR1A, MCF2, PIP4K2A, PIP4K2B, ZWINT, PRKG1, PRKG2, TRIM24, TRIM25, TRIM21, KMO, RAP1GAP2, MYL12B, ABHD5, AGO4, AGO1, AGO3, AGO2, MAPK14, MAPK10, MAPK11, MAPK12,
MAPK13, NUP43, TARBP2, PPCS, AK1, IMPDH1, EXOSC8, EXOSC9, EXOSC2, EXOSC3, EXOSC1, EXOSC6, EXOSC7, EXOSC4, EXOSC5, INCENP, PSMB11, PSMB10, SKP2, SKP1, IFI16, LRRFIP1, LIMS2, LIMS1, TNRC6A,
ARHGEF9, ARHGEF6, ARHGEF2, AHCY, PARN, DDX6, CMPK1, RAD21, TYK2, PIK3C2B, PIK3C2A, PIK3C2G, CEP76, CEP70, PRKRA, CEP72, CEP78, TPK1, TANK, SMG5, SMG9, PPEF1, AP1S2, AP1S3, POTEI,
PNMT, SFN, ACTB, STARD13, BLVRA, STARD5, KIF26A, WARS1, SMOX, NPAS2, NUF2, ANXA8L1, GSK3A, GSK3B, UBB, UBC, CARD11, CASC3, APRT, PUM1, XIAP, NUP88, NOS1, NOS3, LCP2,
TESK1, ITPKA, ITPKC, ITPKB, PDE5A, ITPK1, CHAT, ASL, NCAPH, NCAPG, SULT1C2, SULT1C4, EIF3C, EIF3D, EIF3G, ZBED3, LIMK1, PIK3R6, PIK3R5, PIK3R4, PIK3R3, PIK3R2, PIK3R1, TICAM1, FER,
SEC31A, ANKRD1, DLG1, RCC2, ABCD1, ABCD3, ABCD2, GRAP2, NUP133, PRKAR1A, PRKAR1B, SAR1B, TKT, TK1, DNAJB2, DNAJB4, IPPK, MFN2, PTPN1, PTPN7, PTPN6, NNMT, AGBL5, AGBL4, AGBL2,
ARRB2, ARRB1, PSMA2, PSMA1, PSMA7, PSMA4, PSMA5, PSMA8, EIF3CL, NCKAP1, CDC25C, CDC25B, CDC25A, UAP1, GSTP1, SMG7, SMG1, SMG8, GMIP, CAPZB, GLMP, GSTO2, GSTO1, PDE10A, KIF18A,
TGM2, EIF3H, EIF3I, EIF3J, EIF3K, EIF3A, EIF3B, EIF3E, EIF3F, DNAJB8, DNAJB1, ERCC6L, DNAJB6, DNAJB5, AMDHD1, ATP6V1C2, ATP6V1C1, PPP1R3C, INPP5D, INPP5E, INPP5J, RBM8A, CAST, CBR1, ANXA8,
PYGL, PYGM, PFAS, GRIP1, GRIP2, MIS12, NXF1, CDC27, CDC26, CDC20, STRADB, BCAP31, VPS36, NEDD4L, UPF3A, BRAF, MMACHC, BANF1, PFN1, RIGI, EGLN3, EGLN1, ETF1, RPE, CALD1,
HRAS, FLNB, FLNC, NPEPPS, PAIP1, PAPSS1, TXN, PAPSS2, UROD, PSMD9, CDC23, EPS15, CREB3, KIF15, KIF11, NLRP4, NLRP1, NLRP3, CNOT9, IGF2BP1, IGF2BP2, COPB1, COPB2, PSTPIP1, SGK2,
GPD1, NEFL, PSAT1, MMADHC, KHK, PPIP5K2, STAG2, STAG1, EEF1B2, UPF3B, CLASP2, CLASP1, APOA1, XPO1, XPO5, OPHN1, PDE8A, PDE8B, AMPD3, AMPD2, AMPD1, PRDX3, PRDX2, PRDX1, AXIN1,
GALT, GALE, CSNK2B, ALDH1A1, RBP1, RBP2, RBP4, RHOV, RHOU, RHOJ, RHOH, RHOC, RHOB, RHOA, RHOG, RHOD, SMC4, RASGRF2, TRAF2, TRAF3, TRAF6, POLR1C, POLR1D, CEP41, EIF2S1,
EIF2S3, EIF2S2, GK, TPH1, TPH2, GPT, DCTPP1, PFKFB3, PFKFB2, PFKFB4, ITPA, MAP3K8, MAP3K3, MAP3K1, MAP3K7, MAP3K5, WAS, FARSB, FARSA, TLN1, LCK, RNASEL, NUMA1, TXNDC12, CNDP2,
RHEB, EXOC5, ANK1, ANK2, CENPO, CENPN, CENPM, CENPL, CENPK, CPAP, CENPI, CENPH, CENPF, CENPE, CENPU, CENPT, CENPQ, NET1, TRIB3, DHX36, MYO9B, MYO9A, CDK5R1, SH3GL2, UPP1,
LYPLA1, SPAG9, CAB39L, ARHGEF25, TDO2, CBL, NCK1, NCK2, MYL6, MYL4, MYL2, MYL3, MYL1, MYL9, SPTB, MYLK, PLAAT3, ASNS, MAP2K3, MAP2K7, MAP2K6, MAP2K4, MINK1, BORA, GMPR2,
CSNK2A2, CSNK2A1, GYS1, GYS2, SNF8, PRPS1, BRPF3, LUZP6, ASS1, SPR, ATG4C, DPYSL4, DPYSL5, DPYSL3, APIP, CFLAR, ITGB1BP1, ZAP70, RAC3, RAC1, VCL, CPLX1, TUBG1, TUBG2, DNAJA2,
DNAJA1, DNAJA4, RNF135, MYO1C, BCR, CTPS2, CTPS1, CEP57, LGALS4, MYO10, MID1IP1, TAX1BP1, EIF1AX, SMAD4, AVP, MPI, ZFP36L1, ADH7, ADH6, ADH4, BCAT1, DBNL, PHPT1, GNPNAT1, CNOT6L,
PRKAA2, PRKAA1, ITGB3BP, PARD6G, PARD6B, PARD6A, FBLIM1, DAXX, NT5C, TBATA, GNAS, NMNAT3, HBD, HBZ, WWC3, WWC1, ACTR3, ACTR2, NAPA, CDKN1B, CDKN1A, BIRC2, SEC24D, SEC24A, SEC24C,
SEC24B, TRIM39-RPP21, COPZ1, DYNC2H1, GMNN, NUDT10, NUDT11, NUDT15, NUDT18, STX4, TCP10L3, KIF2A, KIF2C, KIF2B, KIF23, KIF22, SMURF1, SMURF2, COPG1, GTPBP1, PLK1, PLK4, SMS, SMC1A, TRIM40,
NEB, MTHFR, LATS2, LATS1, MX2, MAD1L1, CCNE2, CCNE1, NISCH, MDM2, WWTR1, CRK, SGO1, SGO2, GPD1L, SRP68, AOX1, CSNK1D, CSNK1E, ISCU, DCP1B, DCP1A, G6PD, VPS26B, SREBF2,
SREBF1, CUBN, MTAP, POLR3GL, EVL, RPS6KA1, RPS6KA2, RPS6KA3, RPS6KA6, FTCD, ZWILCH, MYL6B, ETNK2, ETNK1, CA13, NQO1, STRADA, TPM4, TPM3, TPM2, TPM1, TGFBR2, TPMT, TJP2, TJP1,
CCT6A, IGF2BP3, GAPDH, VARS1, EIF4G3, EIF4G2, EIF4G1, CD151, ABHD14A, CACNB3, CACNB4, GNAT1, RPL26L1, BUB1B, GPI, STK3, STK4, GFPT1, GFPT2, ECHDC1, SARS1, TSC22D3, EEF1E1, IRS1, IRS2,
CA3, CA2, CA7, RGL1, AMD1, PMF1, IARS1, SAV1, AP2S1, DCTD, THRSP, GCKR, UBE2M, UBE2N, UBE2A, UBE2C, PDE3A, PDE3B, ASMT, BIRC3, NT5C2, C16orf89, HAUS2, MYD88, TNFAIP3,
ARHGEF10, ARHGEF11, ARHGEF12, ARHGEF16, ARHGEF17, ARHGEF18, SGK3, PSIP1, REL, CAD, CA1, ALYREF, MOAP1, MRE11, VRK1, CRYL1, HSPH1, SEC13, FBXO2, FBXO5, WASF2, YWHAZ, ARHGAP11A, ARHGAP11B, OFD1,
TNFSF13, TNFSF12, CCT3, CCT7, CCT4, CCT5, TNIP2, ACIN1, KHSRP, PHKG2, PHKG1, FABP6, FABP3, DOCK6, NEU2, HMGA1, ADH1B, ADH1A, EML1, EIF5B, EIF5A, FDPS, PML, MLST8, CEP152,
DICER1, NCBP1, NCBP2, CBLB, SULT1A1, SULT1A2, NOL3, CDC42, DPYS, GFAP, NUDT1, NUDT3, NUDT4, NUDT5, LARS1, APOA4, APOA2, ARHGAP30, ARHGAP31, ARHGAP32, ARHGAP33, ARHGAP35, ARHGAP36, ARHGAP39, TTN,
SLBP, PRKAB2, PRKAB1, SIKE1, PDE7B, DSG3, NME1-NME2, CRMP1, RNF41, MATK, TEC, DAPP1, AP1M2, AP1M1, OSBPL3, OSBPL6, OSBPL7, TUBB4B, SHC2, PSMC1, PSMC2, PSMC3, PSMC4, PSMC6, CDKN2B,
CDKN2D, AGTPBP1, NME2, TIAM1, TIAM2, GSTM1, GSTM2, GSTM3, GSTM4, GSTM5, PKMYT1, PACS1, PPP1R1B, ATXN3, RNPS1, MYBPC3, MYBPC2, MYBPC1, NOD1, NOD2, DYNC1H1, CCNB2, CCNB1, PCBD1, MDH1,
CASP2, AKT2, UPB1, HYAL2, SRP14, SRP19, NCF2, UNC13B, IRAK2, IRAK1, IRAK4, CEP290, SERPINE2, TNNT3, TNNT2, PDLIM5, MCCC2, CAPNS1, RPTOR, KPNB1, HGS, HGD, ELMO1, TIRAP, TNNI2,
TNNI3, TNNI1, LSM7, LSM1, LSM2, SEC23A, URM1, UGP2, NBEA, SYDE2, SYDE1, ENOPH1, DDX41, PGAM2, AKR1C4, CAMP, XDH, UMPS, ARPC1A, ADA, ADK, AKR1C3, KALRN, MOV10, MOCS1,
RHOQ, RHOF, IKBKE, IMPA1, IMPA2, RFK, EPAS1, ACTG1, ACTG2, SNORA29, XAF1, QARS, CEP63, BMF, NPM1, PPP3R1, PAICS, VTA1, AKAP13, AKAP10, IMPDH2, AJUBA, TNRC6C, TNRC6B, DEPDC1B,
ARHGEF7, ARHGEF4, ARHGEF3, ARHGEF1, RACGAP1, FGD4, FGD1, FGD3, FGD2, CARD17P, FMNL1, MAPRE1, ENAH, YARS1, TOM1L1, ECT2, STAM2, AKT1S1, PLEC, PLEK, GCLC, ATP6V1D, ATP6V1F, ATP6V1A, ATP6V1H,
RAP1GDS1, ARAP3, ARAP2, CYB5R3, BCAR1, BBC3, GOLGA3, DNM2, LDHA, LDHB, PLEKHG2, PLEKHG5, CAMK4, MCF2L, EIF2B4, EIF2B5, EIF2B2, EIF2B3, EIF2B1, QPRT, CADPS, TARS1, PSMA6, HABP4, SRI,
SRM, EIF2AK2, EIF2AK4, TALDO1, AKAP5, AKAP1, AKAP9, OVGP1, CETN2, UCK1, UCK2, DNAJC6, CDK5RAP2, ATP6V1B1, ATP6V1B2, SRP9P1, GUK1, ME1, TAOK1, ARHGDIG, ARHGDIB, ARHGDIA, SHC1, ERBB4, SHC3,
CDC16, VPS4A, PPP1R15A, BLMH, GBE1, CLTA, CLTC, PRKAG1, PRKAG3, PRKAG2, ESPL1, PTEN, ELAVL1, SULT4A1, PTTG1, EEF2, RLBP1, HDC, ARFGAP1, RALGDS, TRIO, ICA1, AP1B1, TXLNG, ACOT6,
ACOT7, ACOT1, NARS1, GSPT2, TOLLIP, PPP2R5D, PPP2R5B, NAMPT, CAPN10, AFDN, SYNJ1, SYNJ2, OAS1, OAS3, OAS2, OASL, CDC6, GDA, DMPK, IFIT3, IFIT2, IFIT1, ISG15, CENPS, EIF4A1,
EIF4A3, EIF4A2, TLE1, STAM, IRF3, IRF2, IRF1, IRF7, IRF6, IRF5, IRF4, IRF9, IRF8, ITK, ARAP1, BID, PYDC1, PARK7, WASL, RHOBTB2, RHOBTB1, FNTA, AP2M1, DSG1, GAPDHS,
BICD1, AGL, PIK3C3, NPHP4, CTH, ARF1, ARF4, CLIP1, FPGS, PAK1, PAK2, GAS2, ACTA1, FYB1, FYN, CKB, CKM, CUL5, CUL7, CUL1, CUL2, ARHGAP8, ARHGAP9, ARHGAP4, ARHGAP5,
ARHGAP6, ARHGAP1, CERT1, IDO1, MAPKAP1, HSP90AB1, GRB2, UROC1, POLR2E, POLR2F, POLR2L, POLR2H, POLR2K, CTU1, TAB3, TAB2, TAB1, EEF2K, MIB1, SGK1, ACP5, NT5C3A, AIFM1, BTRC, MTMR7,
MTMR6, MTMR4, MTMR3, MTMR1, TACSTD2, FARP2, FARP1, DEPDC7, DEPDC5, CDK1, CDK2, CDK5, CDK6, PRKCH, PRKCB, PRKCG, PRKCQ, PHLPP2, SYK, NINL, PHKA1, PHKA2, ILK, DTX4, SAT1,
DTX1, NSF, CENPC, CENPA, PI4K2B, PI4K2A, NHLRC1, CENPP, HBQ1, FBXW11, GZMB, MYH11, PIK3AP1, PGD, PDE1C, PDE1B, PDE1A, MAPDA, RANBP2, SSNA1, PLCB1, PLCB2, PLCB3, PLCB4, A2M,
FAH, CCS, GUCY1A1, PCBP2, LZTS1, COP1, MARS1, CNOT8, CNOT3, CNOT2, CNOT1, CNOT7, CNOT6, MYO6, STK26, STK24, DTYMK, GABARAPL2, PSME4, PSME2, PSME3, PSME1, NUP42, GMPR, GMPS,
CDKN2C, CDKN2A, GSS, GSR, CASP10, XRN1, PABPC1, AASDHPPT, NFATC3, DLC1, ID2, OPLAH, ORC1, PIK3CB, SH2B2, SH2B3, SH2B1, PCK1, NLK, MTMR14, ELOB, ELOC, CEP131, CEP135, WIPF3,
WIPF2, WIPF1, PPM1B, PPM1A, CHEK1, ADI1, SH3D19, NFKBIA, PPP1CB, PPP1CC, PPP1CA, SRP9, HIF1AN, BLNK, NUCB2, SOCS1, SOCS3, SOCS2, PPP2CB, ABHD10, PTS, ARPC3, ARPC2, ARPC5, ARHGAP17,
STARD8, ARHGAP15, ARHGAP12, ARHGAP10, ARHGAP18, ARHGAP19, TRIP10, COPA, COPE, HAL, MOCOS, BEST1, TNPO1, PDPK1, NCAPD2, SRGAP1, SRGAP3, SRGAP2, SMC3, SMC2, GYG1, GYG2, PTK2B, TXNRD1, UBE2E1,
AIM2, TUBA4A, PCCB, PCCA, CARMIL1, KIFAP3, ATP6V1G2, ATP6V1G1, MVB12B, MVB12A, AIMP2, AIMP1, CYCS, GPX1, ANAPC11, ANAPC10, SPC25, SPC24, METAP1, METAP2, TBC1D1, SNUPN, AMOT, ALDH9A1, CCND1,
ABR, CSK, CNOT11, CNOT10, CLOCK, SRP72, MAPK7, UNC119, ABHD14B, NGEF, CARM1, TCP10L2, AP1G1, GRAP, DOK2, DOK1, HSPA2, HSPA6, HSPA4, HSPA8, PPP2R2A, GC, PELI1, PELI3, PELI2,
SAG, NDC80, GCK, NUTF2, VASP, KIF5A, TRIM39, TRIM32, TPP2, ZMYM2, APOBEC3G, DHFR, NUP37, PLCZ1, ADD1, LSM3, STX17, PAN3, PAN2, GOT1, CEP164, ACTA2, PDS5A, PDS5B, OTUD5,
HTRA2, TNNC1, TNNC2, RSU1, SPRY2, SPRY1, MYH2, MYH3, MYH6, MYH8, PIP5K1C, PIP5K1B, PIP5K1A, SUGT1, STUB1, CAPN3, CAPN2, CAPN1, HBG2, AANAT, TKFC, FKBP4, FKBP6, AK5, PANK1,
GPX2, GPX4, PARVB, PARVA, YAP1, TUBGCP2, TUBGCP3, TUBGCP4, TUBGCP5, TUBGCP6, FLAD1, HPS5, HPS4, HPS1, HPS3, NCKIPSD, SPTAN1, EIF4H, EIF4E, EIF4B, PI4KB, PI4KA, PSPH, FAM13B, FAM13A,
GBP2, GBP1, OTOF, DDC, STAT3, STAT2, STAT1, PDE4A, PDE4B, PDE4C, PDE4D, MTR, ALDOA, ALDOC, ALDOB, MAP3K14, TMOD1, GIPC1, FZR1, HBG1, BTBD3, SORBS1, FKBP1B, MYLK3, RGS2,
UBA6, UBA5, UBA2, UBA3, UBA1, TP63, KLC2, CEL, PEX5L, CARS2, MUC13, HKDC1, ULK2, ULK3, SCPEP1, PAFAH1B1, NAE1, JUP, CTNND1, NOS2, SAE1, PGM1, PGM2, PGM3, PGM2L1,
RASGRF1, ACOT12, UBA7, MEF2C, ATG13, PRMT8, PRMT3, PRMT1, PRMT6, PPARG, GNL1, BNIP2, TP73, PRTFDC1, CARS1, AHNAK, MTHFD1, HPRT1, CCR2, LSG1, ATG7, NEDD4, COA8, PTPN12, ENO4,
MAP1A, MAP1B, SAMSN1, GJB6, BCL2, CRABP1, PGPEP1, RGS4, RGS7, PLCD3, PLCD1, BCL2L15, OSTM1, GNE, USP19, ACSBG2, SCNN1A, AQP11, MSR1, TRAPPC3, RELB, CALB1, ZCCHC17, NFATC4, DAB1,
TMSB4Y, ALDH3B1, BCL2L1, BCL2L2, CTBP1, KXD1, URI1, REST, PTGES2, UBE3A, GRK4, HDAC5, HDAC4, SYNC, SYN1, RGS13, NANS, CABP1, CAV2, HTR2A, IREB2, HMOX1, RIOX2, PDCD11, EIF4ENIF1,
ATXN10, RAPGEF4, ANKRD33, AK2, ALOX5AP, ABCA12, PAFAH1B3, PAFAH1B2, STARD10, JUN, AKR1A1, KCNJ11, DUT, BNIP3L, PRXL2B, ARL6IP1, MAPK8IP1, CASK, ANXA7, THY1, EGLN2, UCHL1, GGH, NLRP5, PSEN2,
PSTPIP2, PPP5C, PRDX4, ALDH1A2, MAF1, MAP3K2, FGF4, DGKA, GAD2, FNDC3A, MAP2K5, CPLX3, UXT, DNAJA3, MYO16, PIKFYVE, REPIN1, CDK14, GNAZ, HBM, PFDN1, PFDN5, TTPA, ASPSCR1, KCNIP3,
TUB, CCT6B, KAT5, NFKBIL1, UNC45B, CAT, MIDN, SNX1, RAB3A, NT5DC3, PLCH1, ZNF106, RAP2C, RAP2A, CCN2, EHHADH, MCM7, WDTC1, PDRG1, RUNDC3A, IPCEF1, TNKS, TNK1, LYST, HOMER3,
FABP1, PPARGC1A, PLIN5, PLIN2, PLIN1, IL22RA2, N4BP2, ST13, NR3C1, CRYAB, XPNPEP1, GJA1, NTRK2, MECP2, GABRB2, LCMT1, PEX3, GNAI2, STAR, ZBTB16, DHCR24, FOSL1, NR1I3, VBP1, ITFG2,
UACA, PRKCZ, PLEKHA5, DGUOK, COG2, HEBP1, SLC12A3, GRHPR, BAK1, PACSIN2, PNPLA2, NDN, HSH2D, OCLN, RAB38, RAB3C, RAB3B, LYPLAL1, LPIN2, DPP7, STMN1, UBXN2A, PANK2, OTOG
